Gene set: TG(14:0/22:2(13Z,16Z)/22:5(4Z,7Z,10Z,13Z,16Z))
Species: Homo sapiens
Database: Harmonizome dataset HMDB Metabolites of Enzymes
Link: http://www.hmdb.ca/metabolites/HMDB42683
Set type: metabolite
Association: protein-metabolite associations by manual literature curation
Measurement: association by literature curation

Genes (34):
LIPA, MOGAT3, CPT2, LIPC, P4HB, MTTP, PNLIPRP2, LIPF, PNPLA3, PNPLA4, LIPG, APOA5, PNLIPRP1, CPT1B, PLB1, APOE, APOA4, LPL, CD36, CEL, DGAT1, CETP, SLC27A1, CPT1A, CES1,
PNLIP, LIPE, DGAT2, APOB, MOGAT1, APOA1, MGLL, MOGAT2, APOC3
